CCR10 chemokine receptor binding
Canis lupus familiaris, Gene Ontology annotations

Binding to a CCR10 chemokine receptor.

Identifier: GO:0031735
Parent terms: is a CCR chemokine receptor binding
Aspect: molecular function
Evidence codes: IEA electronic annotation

Genes annotated directly (2):
- CCL19 (C-C motif chemokine ligand 19): enables, IEA
- CXCL13 (C-X-C motif chemokine ligand 13): enables, IEA
